# choroid coloboma

Organism: Mus musculus
Source: Mouse Genome Informatics, Mammalian Phenotype annotations of single-gene genotypes

congenital defect of the choroid and retinal pigment epithelium in which some part of the structures are absent, exposing the sclera; the defect is usually situated below the optic disk in the region of fetal (choroid) fissure

Genes whose perturbation gives this phenotype (1):
- Cm (coloboma deletion region): Cm/+

Identifier: MP:0010718
Synonyms: choroidal coloboma; coloboma of the choroid
Parent terms: is a abnormal optic choroid morphology; is a uveal coloboma
